Transcription factor: AT5G56840 (part 2 of 3)
Species: Arabidopsis thaliana
Database: AGRIS AtRegNet

DAP-seq targets, PMID 27203113, continued:
AT4G38980, JMJ14, AT5G66710, AT4G32760, AT3G29110, AT1G27213, AT4G24480, AT2G17064, AT1G26370, AT2G10110, AT5G53680, AT1G49220, AT2G10710, AT5G23340, AT5G31770, AT3G45180, AT1G48750, PUM15, AT1G32710, PTL, AT5G48340, CBF1, AT1G32930, AT1G67420, AT1G03660,
AT5G24206, AT1G67328, DOGT1, AT1G56270, CYP705A12, AT5G37381, AT3G10120, AT2G17970, AT1G35940, AT1G48990, AT3G27470, AT5G05910, GONST2, AT1G48090, WOX12, AT3G22961, PSAN, AT2G03650, AT1G80130, CPR1, AT5G25320, HDA15, SUVH3, AGL20, IP5PII,
SOG1, LBD29, AT4G13455, GATA9, AT1G67050, LTI78, AT1G05291, AT5G14330, TRM18, ABCB9, AT4G32700, RL6, AT2G20100, WRKY61, AT1G64140, AT4G00270, SCRL10, AAP5, LBD28, AT5G53440, CPN10, AT2G06002, AT2G19360, ERF1, AT4G01290,
AT4G22490, HAOX1, AT4G27380, LURE1.6, AT5G19095, AT5G45240, AT1G27670, C2, AT1G43781, AT4G18425, AT2G17830, AT3G28840, AT4G06710, AT4G09462, AT5G35340, DRP3A, AT4G06676, AT5G44418, AT3G30847, YSL6, AT5G39471, HB-12, PHS1, AT2G03790, CML30,
TTG1, AT1G78095, CLE40, AT3G11773, AT4G15620, AT5G25590, AT2G03505, AT1G13470, MUG4, AT1G76580, VIT1, AT2G10975, AT4G05523, AT1G29240, AT4G15160, PHOS34, AT1G56418, AT2G19802, AT2G34315, SDHAF2, AT3G10610, AT5G66950, CYCD1;1, AT2G37440, RMA3,
AT3G54940, AT2G07400, LHCB4.1, CCH, CYP81F4, GAT1_2.1, ATG8E, XTH2, AT2G22660, AT5G46600, PUM4, AT3G19890, AT5G57340, AT3G51750, LQY1, AT1G26940, AT3G26511, SWEET10, AT2G39795, AT3G46270, AT4G32800, PDLP6, AT5G52810, AT1G05805, AT2G39640,
AT1G33790, SKIP2, BGLU40, AT5G08110, AT5G09975, AT1G33780, AT1G68490, AT5G44582, AT2G43440, LRL1, AT5G53830, KAN2, AT3G42656, RGP2, AT1G32160, GCR1, AT4G08076, AT1G25300, GBF1, AT2G13700, AT1G77525, AT5G26130, RR21, RLP51, AT1G24300,
HIP1, WRKY24, PrfB3, ACR9, KINESIN-12B, AT5G25000, AT3G29255, AT1G78820, AT1G33785, AT4G35670, EXPA5, AT1G11925, AT3G25810, RPP27, AT1G12160, AT1G56220, AT4G07605, AFH1, AT3G42256, BRU6, DWF4, AT3G59020, AT3G49610, AT1G64405, AT1G43720,
AT2G38950, AT4G26220, SDE3, BLT, AT1G53801, AT2G42835, AT1G52610, AT4G08430, AT1G68360, IAA2, MIR172d, AT3G42380, HDG11, AT5G25754, AT4G32960, AT1G11920, AT2G41930, GHS1, AT2G25760, AT3G60420, AT1G56480, AT3G31430, AT1G44960, AT1G05660, AT4G36530,
AT5G50012, AT5G24205, AT1G68400, AT5G17500, AT5G33415, AT5G22440, AT2G16340, AT2G13280, AT5G42620, CLUB, AT3G55550, AT4G10170, AT4G21970, AT1G36350, TOPII, AT4G00420, AT4G01270, GIK, AT5G13610, AT4G19800, FTRA2, AT1G36185, AT3G62010, AT2G04100, MRH6,
AT3G50755, AT3G58000, IQD27, AT5G64342, AT5G61820, NAP, AT5G63225, SWEET3, AT3G27590, A/N-InvD, AT2G06845, AT5G64590, AT3G60790, AT3G06962, AT2G38450, AT5G48200, RECQL2, AT1G33130, ABCG17, SLY2, AT4G24977, AT4G39690, AT2G45530, AT5G62340, CYP71,
AT2G11235, AT2G16592, CBL9, AT3G31005, MEMB11, AT4G39600, AT5G24740, RL2, AT1G43667, AT3G42475, AT4G31620, HRS1, AT1G21020, LCR50, AT1G70782, AT5G47260, AT5G41755, AT4G39050, NAC067, AT1G49090, GGT1, AT4G15630, AT3G62550, HR4, AT5G02160,
AT3G43910, AT3G45540, AT3G17710, AT3G42626, CAT3, AT2G06390, ARI4, AT3G26730, PME3, AT5G31804, NST-K1, AT5G19970, AT1G62220, AT5G39240, AT1G29950, AT3G42922, AT5G06480, AT3G29187, CSLE1, AT3G20705, DRT100, ATSAC1, AT3G53010, AT3G60647, SHM2,
NRPC2, SCC3, AT1G67025, AT2G05642, AT5G35575, AT4G27850, AT2G37750, AT5G43520, AT3G29572, AT5G56200, AT4G09760, NAC069, AT3G56480, AT5G22850, AT5G44080, AT5G06865, bZIP1, AT3G25260, AT5G63740, GASA2, CID12, BTS, LTPG2, AT1G68580, AT4G02325,
AT3G62630, WRKY42, AT3G33133, AT1G54380, AT1G60630, OFP9, AT1G48745, AT3G28157, AT1G17500, AT1G78850, AT3G15450, AT5G33410, AT4G38370, AT3G50690, REF6, CEP1, BBX14, sks7, CRY1, HAT9, AT5G53500, AT4G39110, FTSH11, AT1G21525, AT5G39110,
AT5G41670, AT2G10020, HSP60-3A, AT3G03990, MT3, AT3G30122, HO4, AT2G12230, TT10, XDH2, AT2G37160, AT1G50930, AT4G27400, MPK14, AT1G03620, SAR1, AT5G37550, AT4G33985, AT5G28260, AT5G26015, AT2G23060, LOG2, PIRL3, AT3G07540, CPK31,
AT1G20795, YAB3, UBQ12, CDT1B, CIPK5, AT1G61795, AT1G22510, AT5G40130, AT5G57960, ATK4, AT2G23870, AT2G01023, AT5G33398, AT1G01760, AT2G16980, AT5G67290, AT5G53905, AT1G61160, MEE27, AT5G47710, AT5G24370, PHO1;H1, AT1G74470, AT3G42820, AT1G70040,
AT3G32387, AT1G47380, AT2G10921, ABCB25, SCPL12, UMAMIT42, AT1G63550, AT3G42478, AT2G46662, ACR11, AT1G06560, AT4G19200, AT5G27770, DOF4.7, AT1G13630, AT4G09470, AT4G38100, FLN1, AT4G06571, AT3G43200, AT4G06557, AT4G15975, NAC038, OVA6, AT4G15390,
AT5G09430, AT1G78010, AT2G10980, MYB14, CLE5, scpl29, AT1G52320, AT5G62065, AT4G14230, AT1G44020, MYB94, CFM2, MEO, AT2G45850, AT5G65660, AT3G58210, MINE1, AT4G08053, AT5G41170, CPN60B, AT1G20970, AT2G15270, BRCC36B, LACS4, PIRL5,
AT2G19310, ARC6, AT1G52050, PUM11, RLM3, IVD, AT3G60800, AT4G20210, bHLH38, RABG3E, AT1G35535, AT1G53600, AT3G53080, AT1G73210, MYC4, UGE5, AT1G28307, NHX2, AT3G17580, CDF3, AT1G11175, MTO1, MLP329, AT4G12980, AT3G28780,
AT1G19040, AT3G28040, AT3G19035, AT5G14470, AT2G43740, AT3G42770, STY46, AT5G27606, BUD2, AT3G03620, PSEUDOSRKA, ALB3, AT1G26773, AT1G17090, AT1G29640, AT5G05360, PTAC5, GBF2, AT3G53400, AT1G75970, bZIP43, PIF3, AT2G44925, AT1G49475, MRN1,
AT5G48560, AT4G08267, AT5G23950, XERO1, AT4G16745, AT5G48590, AT1G26620, MIR163, PBE1, AT5G04860, AT3G17770, ftsh3, AT4G08640, AT4G11990, AT3G42720, PP2-A11, AT3G22133, NAC076, AT5G02580, ABCG38, AT3G31365, AT4G34760, AT5G59930, PYL7, AT5G55640,
AT3G48940, PHF1, AT4G14615, SEP2, AT2G11390, CASP3, NAC061, MYB59, AT4G01335, TIL2, AT3G03000, AT3G22142, AT3G07140, AT1G27260, RXW8, HEXO3, RABC2A, CKX2, AT2G28320, TBL8, AT5G48270, AT5G42530, AT4G12990, AT3G03855, AT4G03810,
AT1G71950, AT1G41840, AT1G57550, AT1G53625, CYP706A6, AT1G63210, AT5G46295, BUB3.1, FNR2, AL4, AT3G09863, AT3G05160, AT4G17070, AT2G19390, ATL15, ROC1, AT4G09587, AT5G35416, CIL, AT5G03430, PYD1, EXPA15, AT5G43405, AT2G05350, AT3G54500,
AT3G43722, AT1G72060, AT5G40570, AT1G61270, PSAE-1, AT1G30250, AT4G39675, MEE51, AT5G24570, AT1G62480, AT5G35915, AT2G03821, AT2G16050, AT1G15470, AT3G17550, AT5G54940, AT1G31550, AT3G33205, AT1G24440, PLP6, EDE1, UCNL, AT2G34150, AT1G44810, ArRABA1h,
ASB1, AT2G10940, EDA16, AT3G52870, HSFB4, AT1G15650, AT3G09000, AT5G60700, UGT84A1, CAD9, SEP1, AT1G20735, AT1G66800, AT2G36916, AT1G12440, AT1G26190, AT3G32029, OSB3, ACR7, AT3G17380, AT5G39630, HOL2, DL1C, AT2G07230, AT1G49460,
AT2G16750, NGA1, AT5G28916, AT4G29530, PTP1, QUA3, SWEET12, AT4G07496, ATB' ALPHA, DHNAT1, AT1G14240, PSB27, TPS04, PID2, AT3G12850, AT2G32160, CHLI2, AT1G73110, MYB24, SLO2, AT2G36810, UEV1D-4, SFP1, AT5G47229, PIP5K2,
AT1G10740, UMAMIT35, CRU3, UBP22, AT1G75810, AT5G03545, AT4G22960, CIPK9, AT3G42645, PRP40A, ZPR3, AT2G06296, AT2G18210, AT3G43955, AT2G32310, AT4G30170, AT1G11670, PIRL4, ABCB7, AT5G56061, AT4G11800, CKI1, GGPS2, AT1G76880, NAC065,
AT4G04313, PEN2, AT1G59535, AT5G20950, AT5G35200, SBT3.5, AT1G52155, GC4, CLE20, AT3G54040, AT2G28780, PEX12, AT5G39450, ETC1, CINV2, GAMT2, AT2G11440, ERDL6, AtSec20, AT4G11770, TPPH, SOB3, TFIIB, AT2G47540, AT3G28190,
AT3G61500, MEE62, CLE19, AT4G22810, AT1G35180, SVB, PFA-DSP3, ORA59, AGL62, AT1G28100, AT5G27095, PRK2A, AT5G33280, AT3G56760, AT3G04560, AT2G37140, AT3G49320, AT3G55960, AT1G67450, AT4G15460, LAS, NTMC2T6.2, EDA40, WRKY46, AT5G28670,
MES1, AT5G49448, GL2, AT3G15530, NF-YA7, AT1G23170, BGAL5, SWEET2, AT2G34700, AT4G25180, NLM1, AT3G25630, AT5G12900, RAP2.10, AT3G46080, AT1G51910, BON1, AT5G07330, AT1G35900, AT5G05965, AT2G24696, XERICO, AT5G35076, AT3G06590, AT2G23120,
AT3G45570, AT5G10340, AT5G57123, ABS2, AT1G23390, AT1G68980, AT2G13410, TRM11, TAS3, AT1G66720, DRP3B, AT1G21395, AT5G06380, AT5G13440, CYP708A2, NAC088, AT5G42840, AT4G03965, AT2G07630, ZF14, FT, AT5G55380, AT5G26320, AT4G04601, AT3G28985,
MIRO3, MGP3, WAVH1, RGL1, RPP4, PEX5, SMU1, FBH2, AT1G23050, GSTF11, AT2G06830, AT4G19940, CYP71B6, LOB, AT1G42350, AT3G09140, AT2G32179, AT4G31136, LBD4, PUP2, AT4G07662, AT5G25290, AT2G24834, AT1G14220, AT5G32471,
AT2G11630, RPA2, AT1G58590, ZIP4, AT1G37037, AT3G11150, AT2G43880, AT1G49500, ADK1, AT2G37220, MLO15, AT5G62820, SAMC2, AT2G05120, EMB3012, AT4G09530, AT3G31440, VIP1, AT3G19360, AT2G40802, AT4G08032, UMAMIT24, AT2G05270, CKL13, RHS8,
AT3G01015, AT2G16380, AT1G47450, BAS1, AT4G06700, AT4G05595, AT2G05600, ATMDAR2, AT5G51970, AT3G42250, AT1G18780, CYP72A8, BGLU21, MYB21, TGA1, LCR3, WRKY69, CYP38, AT3G22750, ADR1-L3, AT4G19410, AT1G63105, AGF2, AT4G12870, AT3G33065,
AT5G26620, VRN5, AT4G30690, AT4G06530, AT1G65875, AT5G51845, CRR7, AT5G55060, AT4G23610, MYBL2, WOL, AT5G14710, RALFL3, AT5G28960, AT5G40316, AT4G23440, ILR2, ABR1, KNAT3, PANK2, AT1G36520, AT3G29618, AT5G02940, NEK2, ARI8,
BCCP2, EHD2, AT4G04293, DIN11, AT3G05675, AT5G11660, AT1G54035, BT5, AT5G51795, BGLU16, AT3G30715, CSLA14, NAC020, LIP1, MYB52, AT2G04750, NRT1.1, AT3G21770, AT2G37070, AT3G42540, AT5G62890, MYB36, AT5G62780, AT4G24710, BES1,
cwINV4, ACS2, AT3G30370, AT1G31530, AT2G46620, AT1G75000, AT1G52200, AT2G05635, AT4G35110, AT1G60070, AT1G43820, PTR6, FAF4, AT1G16450, MES3, AT1G43770, AT1G07940, AT1G20691, AT1G77940, AT2G22200, AT3G49160, AT2G23755, MYB47, AT4G17850, AT5G31821,
OVA9, AT2G36560, AT2G27060, WPP3, AT5G44820, AT5G34861, VAMP728, AT1G24148, AT1G45243, AT5G31838, DAA1, AT4G09875, AMP1, AT5G58100, CER4, AT2G08986, ATMAK3, AT3G05600, AT5G51790, AT1G60590, AT4G33120, MAP70-1, LCR61, AT5G57150, AT3G24518,
AT5G28469, AT5G49760, AT4G08091, UNE18, NOF1, ZFP1, AT1G42410, AT1G20220, AT1G14315, AT2G47740, APR1, AT2G29340, CYCA3;1, AIF1, ZFP4, AT1G01115, AT5G23170, AT5G47020, MPK16, LNG2, CK1, MIR156g, FED A, AT2G42230, AT3G27321,
AT1G61850, AT1G44045, AT1G26410, BT4, MEE47, KAT3, AT2G30530, ATK3, FOLK, HAB1, LUP1, AT5G28491, AT1G51810, AT4G28230, LDL3, AT5G13250, SNRK2.2, ASD1, AT3G51400, IRX12, MGP2, AT1G34240, AT3G60090, ZIP8, CRY2,
AT5G22560, AT2G24950, AT4G15053, AT1G69485, AT2G27430, MRU1, AT4G13060, AT2G14420, AT5G67050, MYB73, CAX1, AT5G49435, SUFE2, AT1G58561, RLK902, AT3G12870, AT2G19780, ML5, GA2OX4, AT3G49980, ORP3C, AT1G04390, AT4G03800, MYB27, AT4G08340,
AT5G35540, TPS8, AT3G28600, AT1G37057, TRA2, AT4G15050, AT1G76280, AT1G23350, FBA7, AT5G02440, STI, SUB1, STM, HCS2, C4H, AT2G34240, AT1G53780, AT3G43430, AT1G22480, AT4G27130, UBC6, AT4G10700, GDH1, AT4G30010, AT4G06630,
SNX1, AT1G36305, AT1G66810, LON3, AT5G38005, ARA-2, G6PD5, AT5G40490, AT3G11000, APX6, AT4G06660, BAM1, AT5G34770, AT4G17250, NHX1, AT3G48490, AT2G12385, AT5G07860, AGL19, AT4G06537, AT5G23903, AT2G19380, NPGR2, RTFL1, AT1G66210,
AT1G51840, AT5G03330, XPB1, MAPKKK20, AT3G46400, AT3G04150, AT3G47190, AT3G03870, AT1G79130, AT4G00225, BGLU22, AT5G64341, AT1G64880, AT2G22230, PAT2, AT3G55840, AT2G44630, RAB8C, AT2G14045, AT5G64850, AT5G06050, AT2G05500, MYB0, WRKY30, AT5G24460,
AT5G28927, AT2G44710, MYB53, SCRL7, LOG7, AT1G76405, AT5G28890, emb1138, AT5G41835, AT3G59670, DIN10, NBS1, AT1G14205, AT3G45270, AT2G30050, AT5G39245, AT4G38070, AT4G04170, BBX28, AT1G04501, CSP3, AT3G33055, AT1G58265, AT3G26860, AT5G62830,
AT2G16405, MYB100, AGL41, GLR2, AT4G03830, AT2G26160, AT2G47570, AT3G49640, SAP130a, ARL2, AT4G37190, AT2G13422, AT1G25230, AT4G38660, AT1G67640, AT4G26820, AT4G36790, CYP51G2, AT2G35170, AT1G78460, AT5G46871, AT1G41835, AT5G58900, AT5G56830, FAB1C,
BRCC36A, AT3G44070, AT1G74490, AGL66, AT5G34882, AT5G44565, AT3G28990, MSL9, AT1G51320, ATSRL1, RIN13, WRKY17, AT3G62570, AT3G43583, AT2G02050, RCI2A, NPY3, AT3G58800, AT1G78060, AT4G19750, AT2G12440, AT3G30867, AT1G26450, AT5G37442, AT2G04810,
EXPA23, CAD6, AT2G02835, AT1G55550, BZIP60, AT2G07540, AT4G12426, MEE8, ROPGEF6, GATB, AT5G38610, AT2G07640, CVP2, AT3G29773, AT4G19180, PMEPCRA, OXS2, AT4G04010, GS2, GSTU18, EMB2279, AT2G42060, DER2.1, SECE1, AT3G13662,
BZO2H3, AT4G04260, AT4G06644, THM1, AT2G28710, DEAR3, AT2G14630, GATL6, AGP24, AT4G19006, AT5G46780, AT1G11970, AT2G32500, AT4G29780, YLMG1-1, AT1G21695, AT3G30716, AT3G17070, AT1G66460, MIR171b, PFT1, AT3G43280, AT4G08160, AT3G59940, FAB1B,
XIK, AT1G78720, AT4G24810, AT3G23910, AT1G06148, AT3G42806, AT5G56390, AT5G47390, ECT10, MIF1, AT1G30340, AT1G43845, AT3G06868, SBT1.3, SnRK1.3, AT1G69090, RRTF1, FAF3, WRKY28, AT1G67865, AT2G44798, COBL2, AT1G06700, AT5G55565, AT1G54200,
AT4G06632, PTAC13, AT5G50010, HMT-1, RTFL14, AT5G45660, AT2G43795, YLMG2, AT1G33770, AT5G23235, AT5G46940, CML23, PGM2, ATS2, DDB1A, AT5G38130, AT3G32032, AT5G51390, TAO1, AT4G33110, AT3G14960, AT4G13600, MYB305, JAL34, AT1G20360,
AT5G44570, AT3G57160, AT1G01890, CKX7, PPD6, AT1G33100, AT1G61840, AT3G33058, AT3G17830, AT4G20320, AT5G22280, AT2G11180, AT4G35410, AT3G15710, AT2G01810, GSTU2, AGP10, CBF2, PUP6, PLDP1, AT3G16370, IAA20, AT2G01330, AT4G05581, STT3A,
AT1G17940, FRO5, TPPD, BGLU6, GT-1, BGLU43, ARR4, AT1G32700, AT2G14700, EDA21, AT1G40083, AT2G16015, AT3G21481, AT1G55030, AT3G42320, AT1G19000, AT2G17710, SDG4, XTH29, WRKY22, CYP705A1, EXPA4, AT5G35170, ATSDI1, AT4G04590,
AT5G06360, AT1G29480, 2-Cys Prx B, AT4G39040, BR6OX2, DVL21, AT2G43030, AT5G23665, OPT9, NAC102, NPR1, AT5G01890, AT5G37130, AT1G57850, AT1G64490, CAT6, AT4G10870, AT1G50630, AT2G03955, AT1G17960, AT2G23790, AT1G30880, AT4G08078, SNRK2.1, AT3G56360,
AT5G53150, RS31, scpl44, AT2G43450, AT1G08800, AT5G62750, AT2G47150, AT2G24761, TGA9, AT5G19190, AT2G24960, AT2G01920, AT3G50340, AT5G24190, AT2G28680, AT2G29270, RAP2.6, AT1G44940, AT1G75260, AT1G01490, AT1G54950, THFS, AT3G52360, ACS6, AT4G14103,
ACS5, CGA1, AT3G49307, ENT6, PERK2, CDF2, AT5G35460, TBL4, AT1G78030, AT5G42660, AT4G08264, AT2G10030, SIP1, AT3G46110, AT5G17000, CYP86C1, AT3G33136, TPS1, AT5G37840, MYB19, HYD1, TOM3, AT5G56865, AT2G22350, AT3G30845,
AT3G24250, AT5G20740, AT2G31218, AT4G23580, PSBR, AT5G59830, MEA, AT3G03330, AT5G36300, PSRP4, PFK2, AT5G33350, MYB64, AT1G68526, COPT6, AT1G77700, BLH4, AT4G09560, AT3G06390, RGE1, DGL, AT4G20840, MEK1, AT2G16180, AT2G18670,
ALMT6, MIR169h, AT3G30147, AT3G25790, AT2G23230, RL3, AT2G18490, AT5G13560, AT4G19780, GSTU28, AT4G02210, AT2G01050, AT1G47860, MIR405a, BRC1, AT5G23110, NAC006, SCRL3, AT3G52100, AT1G45000, U12, AT3G12830, CYP71A15, AT5G48700, AXR3,
AT1G14940, AT2G46690, AT4G29090, CESA2, AT5G66860, AT1G67060, AT3G52060, AT1G77220, GL22, NF-YC7, AT2G22760, B70, AT2G26200, AT2G18480, AT3G57120, AT1G47650, UVH3, REF4, SCRM2, AT4G21820, AT3G50280, MTM2, AT2G38010, AT1G46336, AT4G07869,
AT3G22530, AT3G01316, AT4G07795, SIM, AT5G44940, AT5G07800, PRL1, PSRP5, AT5G15240, AT4G04320, AT4G06654, AT5G65910, AT1G16260, AGP31, AT5G19700, AT5G02590, AT3G57958, QSOX1, CYP71B9, IPS1, AT4G00990, AT4G08406, AT3G43740, AT3G42796, AT3G50120,
AT4G28360, AT1G48095, AT3G30843, AT1G73610, AT1G75490, AT3G43580, AT1G58245, AT3G61210, AT4G24380, AT3G60520, GGT3, AT1G66345, XXT5, ALN, AT5G53070, AT2G10205, AT4G08780, AT2G10537, CXXS2, AT1G72430, AT2G38870, AT1G22290, AT3G12020, AT1G76870, GLY3,
AT3G07670, AT5G51680, AT3G26605, AT3G45990, CYP705A28, AT4G28940, AT1G13720, ALDH10A9, HAP6, AT4G19670, LON2, CYP71B25, AT5G21222, AT1G70780, AT3G49450, CYP71B12, AT2G15600, CBL, AAP3, SRS2, HIT1, AT2G06870, PHT4;6, RGXT1, SUVH1,
AT4G08790, AT2G45750, AT5G65480, TES, AT3G13260, TPP2, AT4G11730, NRPB1, ATA1, AT1G68568, AT5G19050, AT1G50050, AT4G30640, RTM2, NF-YC4, AT1G33760, AT4G02090, AT3G55020, AT3G12350, AT2G13180, Nek7, AT5G16680, AT3G27883, NAP1;3, AT2G13510,
AT3G30708, AT1G74840, AT3G21460, AT5G16900, RAP2.7, AT3G13061, AT1G22040, CAX7, AT2G06180, PIN1, AT5G60720, SAB, AT1G73810, WRKY49, AT4G12600, AT5G46900, AT3G07150, WRKY56, AT1G55260, RRA3, AT5G18600, AT1G62230, AT4G31460, GORK, RING,
HMA1, A/N-InvC, AT3G20380, CIPK20, IPT3, AT5G03100, AT4G39760, AT5G64170, BRD4, MP, AT5G56325, HCF173, AT3G27950, AT4G32530, CAC1, AT1G17615, IQD3, AT2G10510, GUS1, CLE1, AT3G15220, AT5G26630, GATA12, AT2G19840, AT1G68110,
AT1G07380, AT3G19520, AT1G43660, AT3G45530, AT1G19394, AT5G18500, TRXF2, AT4G22060, AT1G67480, ANAC026, RD20, AT5G21940, AT1G19835, ADF3, EDA24, AT1G60913, AT4G08895, SPS1F, OFP17, MHX, AT1G30730, DML2, AT5G43105, AT2G10790, AT3G16680,
LAS1, AT3G21600, AT1G10820, AT1G61860, HSP17.6II, ABCC7, AT3G22436, AT2G23520, AT4G21630, XIA, AT1G32360, XIE, RALFL30, ERF11, DET1, AT1G12080, AT1G49100, AT4G14900, AT5G52050, SAC3B, CYP724A1, AT1G61095, ZIGA4, AT5G25840, CUTA,
DiT2.2, AT5G59050, AT1G74830, AT1G35790, AT1G36510, AT1G34220, PRX52, BGLU44, SOS4, AT3G09080, AT3G26486, AT1G13370, AT1G31990, HSFA6B, AT3G27550, AT2G44220, bHLH34, AT5G47690, AT1G37090, RSL2, AT5G11070, AT1G30845, AT2G07190, AT5G41750, AT1G38430,
AT2G17960, MIR447a, AT1G07220, UMAMIT19, AT3G30582, AT1G65900, AT3G15700, CRF11, AT2G22620, AT5G53775, AT1G10586, FIP1, AT1G65280, AT1G67430, VND7, WR3, CHX15, RALFL15, AT5G19290, AT5G12060, AT2G02590, AT4G11380, AT5G49870, PSBQ-2, AT1G42703,
AT2G44500, AT2G22030, AHL19, AT1G69100, AT4G37860, PHT3;1, PFD3, MLO9, AT4G04547, AT4G04692, SMG7, AT5G50270, AT1G76920, AT4G03827, AT3G26800, AT4G08540, TTN1, AT1G26990, SCRL20, AT3G42726, AT5G27370, AT2G44380, AT1G65270, AT1G12870, TGG2,
GRXS13, ELF4-L3, GYRB1, ABCC12, FBA5, AT2G28426, AT2G06912, IAA29, MAPKKK13, AT1G53163, AT2G14880, bZIP, AT4G31510, AAE1, HDG3, AT3G14240, AT3G51660, CLPP3, AT2G39782, AT4G31040, CA2, AT4G18850, AT3G29410, SARD1, AT5G03020,
AT5G40830, AT5G28285, AT5G17560, AT5G29560, AT3G21690, PYRD, TCH4, PSY1R, DLAH, SEOa, DIP2, GATA20, RPL18AA, HAM2, AT1G52000, AT4G22520, AT2G01300, AT4G15430, bZIP4, AT3G57310, AT1G75460, TET8, AT2G40240, AT4G15470, AT4G20230,
AT2G07600, AGL30, AT5G28065, AT5G16410, AT2G25640, AT4G30040, AT1G43590, AT1G65985, TCP12, AT2G17060, WES1, AT2G38250, AT2G06285, AT1G54905, GMI1, AT2G33550, AT4G16550, MIR396b, AT3G15260, AT2G06720, AT5G59410, AAO2, AT5G57580, AT5G27345, AT4G11190,
AT5G09345, AT3G43291, AT3G29660, AT2G10610, AT5G15400, AT4G39960, AT4G34170, sks4, AT5G10950, AT3G57470, EDA36, EIN2, AT5G57840, AT5G35688, AT5G06930, AT5G41590, AMR1, AT1G34470, AG, AT5G42320, AT1G48170, UBP5, AT1G76640, PDE334, AT2G43261,
BAG1, AT3G10910, MYB87, AT5G53635, AT4G30150, AT4G32080, AT2G35070, AT3G05525, SADHU1-2, AT5G58330, RABG1, AT5G34925, SCPL32, AT4G24970, AT3G11405, AT5G15910, ABCG39, AT2G07300, AT2G11200, AT4G27290, AT2G04060, GSTF7, AT3G42110, MYB79, NIP1;2,
AT3G10912, AT1G61667, AT3G28020, AT2G11530, HDT4, AT1G73710, AT4G30770, TCP15, AT2G24350, LBD13, AT4G19530, AT4G18260, AT1G78890, QQS, AT2G39870, SKIP1, AT5G26146, AT5G57670, PAP1, XRN3, AT2G11020, HR1, ZW2, FRO6, SOT16,
AT4G19190, AT2G06906, AT3G19920, AT1G47946, AT1G45030, SWEET6, UVR8, KCS1, ARD3, AT4G04145, HMG1, APG5, ACX2, AT5G23280, AT5G35800, HHP1, AT4G18440, AT5G34839, AT1G48210, AT5G47700, LHCB2.2, AT3G27680, AT5G42930, AT1G47390, PRMT4A,
ALDH3F1, CLC-E, GALS3, ARF16, AT1G43630, AT4G03300, AT1G33200, NPQ4, AT5G30450, CNX2, SEP4, ASE1, AT5G60580, AT1G61060, PRK, TDT, HVA22C, SEP3, AT3G63210, AT3G42200, AT5G44020, AT4G38120, AT1G26320, AT2G05090, COL9,
AT4G12050, AT1G07100, AT4G03010, MYB3, AT1G33607, AT3G29300, PUM24, AT1G56423, AT2G36700, ckl4, AT1G36095, AT3G43863, AT1G54260, AT3G28350, AT3G48830, AT4G04408, AT4G34800, MIR852, AT2G19460, IBR3, AT3G30390, AT5G50140, AT5G49960, AT4G03695, BGLU42,
AT1G34750, AT5G01849, AT1G31072, SQE3, ETR1, AT1G33813, AT2G46930, MUR4, GATA1, NFD2, cICDH, AT5G13430, AT1G62370, AT1G70820, APK4, AT1G48598, RRS1, AT4G14780, ICS2, AT5G09210, AT3G26920, ABIL1, AT3G57570, AT2G26370, AT1G30350,
TPR16, AT1G05310, KAT5, AT1G51355, PSRP6, NERD, DOG1, TINY2, AT3G27999, VAD1, CLE11, AT5G35425, AT1G14686, AT4G06708, SCRL16, GNL2, AT1G26815, AT4G33660, RPL10B, AT1G17147, AT4G18660, PSKR1, AT4G02555, AT1G71980, GLYI7,
AT1G33080, CRK7, HB21, RLK4, AT3G49630, AT3G18250, AT4G01600, ATG8F, AT3G04350, AT2G34670, AT2G33845, AT4G06696, bZIP2, MYB113, AT2G34510, DES-1-LIKE, AT4G17930, VSR3, AT4G03450, AT5G03310, FAR1, AT2G23270, AT5G18160, AT5G11990, AT5G16650,
AT3G13062, AT3G21710, AT5G21535, AT4G37380, AT1G66540, EDA35, BT2, AT2G40116, AT4G08151, AT5G67460, HB26, CCT1, APT4, HCF243, AT3G28216, AT1G02890, AT2G33707, B ALPHA, CYP705A32, AT2G05960, LCR66, IQD28, AT1G10380, AT5G19340, PTM,
AT5G37170, AT5G38720, AT1G35630, AT4G11375, AT1G52855, AT2G31110, AT3G12460, AT3G26614, SZF1, TPS7, AT1G10640, MAX2, AT1G56530, AT2G32550, AT4G06716, EMB2756, AT4G34730, UMAMIT30, AT5G45510, NAP12, AT4G02317, UTR6, PLA2-BETA, AT4G26540, AT2G24550,
AT3G16350, AT3G30590, AT2G21420, AT2G23840, ICE1, AT2G01410, AT5G52130, AT1G51400, PS2, AT5G60680, PSK3, AT5G55050, UGP2, AT5G37520, SNF7.2, AT5G56100, PIF4, AT3G20885, AT5G38710, AT5G03700, AT1G75140, AT5G23989, AT5G27850, AT5G38780, AT5G35930,
ABAP1, AT2G01600, AT5G57785, AT1G36140, AT3G19390, XRCC4, AT3G05165, MSS3, RABA6a, AT1G43835, BI1, AT3G19900, AT5G01210, AT3G42148, AT5G31668, AT2G02430, RLP43, AT4G28025, DI21, MYB68, AT3G28153, MYB31, AT3G01410, AT4G20920, AT5G63100,
AT4G14980, GRF3, AT4G05071, UMAMIT22, AT3G18940, AT1G66110, SDG11, AT5G41420, AT2G06095, AT1G19660, MNP, AT4G08995, AT2G07310, RAP, AT1G71900, AT2G23900, AT1G50650, EDS16, AT5G03837, AT3G61390, CRF3, AT5G59700, AT1G05835, PGSIP3, AT2G21580,
AT4G18500, AT2G13740, AT2G30710, AT2G13450, MLO12, GSTU21, AT1G19160, EMB2024, RVE1, NAC100, AT3G31510, AT3G29060, NIC1, SUVH2, IBR5, BGLU19, AT3G15600, AT2G16610, AT2G40360, AT3G53550, AT5G14460, AT4G27300, AT4G26240, GDU5, AT1G70770,
AT5G18510, AT3G05900, SAP7, AT2G28310, AT2G45040, AT5G46260, RR24, AT1G60000, AT5G49665, AT5G55100, AT3G16220, AT3G50030, AT5G28600, AT5G46070, AT1G35745, SWEET11, AT5G22480, PAH2, AT1G75600, SRFR1, AT3G53990, AT5G47590, OFP18, ATPC1, AT3G51057,
AT1G53039, AT3G23970, BBX29, PLDBETA1, AT1G35570, WRKY75, ATJ1, AT3G50720, ERL2, APC11, AT5G42200, AT4G16220, AT1G35830, AT5G37175, AT1G29785, TH8, CLE2, AT5G04920, PIP2A, AT4G22750, AT5G35805, PSK1, AT3G13590, AT2G42960, PRA1.C
